# anterograde trans-synaptic signaling (GO:0098916)

Organism: Drosophila melanogaster
Source: FlyEnrichr library GO Biological Process 2018
Set type: genes annotated to a Gene Ontology biological process

Genes (88):
- 5-HT1A (5-hydroxytryptamine (serotonin) receptor 1A)
- 5-HT1B (5-hydroxytryptamine (serotonin) receptor 1B)
- 5-HT2A (5-hydroxytryptamine (serotonin) receptor 2A)
- 5-HT2B (5-hydroxytryptamine (serotonin) receptor 2B)
- 5-HT7 (5-hydroxytryptamine (serotonin) receptor 7)
- Abl (Abl tyrosine kinase)
- Ace (Acetylcholine esterase)
- Acsl (Acyl-CoA synthetase long-chain)
- AdoR (Adenosine receptor)
- alka (alkaliphile)
- alphaSnap (alpha Soluble NSF attachment protein)
- Atpalpha (Na pump alpha subunit)
- brp (bruchpilot)
- Ca-beta (Ca2+-channel-protein-beta-subunit)
- cac (cacophony)
- CaMKII (Calcium/calmodulin-dependent protein kinase II)
- CDase (Ceramidase)
- Cep89 (Centrosomal protein 89kDa)
- CG6927 (uncharacterized protein)
- CG8916 (uncharacterized protein)
- CG9961 (uncharacterized protein)
- Chc (Clathrin heavy chain)
- cpo (couch potato)
- Csas (CMP-sialic acid synthase)
- dlg1 (discs large 1)
- dnc (dunce)
- Dop1R1 (Dopamine 1-like receptor 1)
- dtr (defective transmitter release)
- Eaat1 (Excitatory amino acid transporter 1)
- Ent2 (Equilibrative nucleoside transporter 2)
- Frq1 (Frequenin 1)
- Frq2 (Frequenin 2)
- Galphas (G protein alpha subunit s)
- GluClalpha (Glutamate-gated chloride channel subunit alpha)
- GluRIIA (Glutamate receptor IIA)
- GluRIIC (Glutamate receptor IIC)
- Grd (Glycine receptor)
- Grip (Glutamate receptor interacting protein)
- gsb (gooseberry)
- Hip14 (Huntingtin-interacting protein 14)
- HisCl1 (Histamine-gated chloride channel subunit 1)
- Ipp (Inositol polyphosphate 1-phosphatase)
- kcc (kazachoc)
- lap (like-AP180)
- Lcch3 (Ligand-gated chloride channel homolog 3)
- mAChR-A (muscarinic Acetylcholine Receptor, A-type)
- mAChR-B (muscarinic Acetylcholine Receptor, B-type)
- nAChRalpha1 (nicotinic Acetylcholine Receptor alpha1)
- nAChRalpha2 (nicotinic Acetylcholine Receptor alpha2)
- nAChRalpha3 (nicotinic Acetylcholine Receptor alpha3)
- nAChRalpha4 (nicotinic Acetylcholine Receptor alpha4)
- nAChRalpha5 (nicotinic Acetylcholine Receptor alpha5)
- nAChRalpha6 (nicotinic Acetylcholine Receptor alpha6)
- nAChRalpha7 (nicotinic Acetylcholine Receptor alpha7)
- nAChRbeta1 (nicotinic Acetylcholine Receptor beta1)
- nAChRbeta2 (nicotinic Acetylcholine Receptor beta2)
- nAChRbeta3 (nicotinic Acetylcholine Receptor beta3)
- Nmdar1 (NMDA receptor 1)
- Nrx-1 (Neurexin 1)
- NtR (NtR)
- Oamb (Octopamine receptor in mushroom bodies)
- ort (ora transientless)
- pAbp (poly(A) binding protein)
- Pgk (Phosphoglycerate kinase)
- pHCl-2 (pH-sensitive chloride channel 2)
- pum (pumilio)
- Rdl (Resistant to dieldrin)
- Rop (Ras opposite)
- rut (rutabaga)
- Sap47 (Synapse-associated protein 47kD)
- scramb1 (scramblase 1)
- scramb2 (scramblase 2)
- scrib (scribble)
- Sec8 (Secretory 8)
- SecCl (Secretory chloride channel)
- sesB (stress-sensitive B)
- Shab (Shaker cognate b)
- Shal (Shaker cognate l)
- shi (shibire)
- sky (skywalker)
- Srpk79D (Serine-arginine protein kinase at 79D)
- stmA (stambha A)
- stnB (stoned B)
- Syt1 (Synaptotagmin 1)
- unc-13 (unc-13)
- VAChT (Vesicular acetylcholine transporter)
- X11L (X11L)
- X11Lbeta (X11Lbeta)
